Diplodus annularis: curated Gene Ontology annotations
Source: UniProt-GOA
Evidence codes: ISS sequence or structural similarity

G protein-coupled opsin signaling pathway (biological process, GO:0016056)
- rho (Rhodopsin): involved in, ISS

absorption of visible light (biological process, GO:0016038)
- rho: involved in, ISS

transducin-mediated opsin signaling pathway (biological process, GO:0141190)
- rho: involved in, ISS

membrane (cellular component, GO:0016020)
- rho: located in, ISS

photoreceptor disc membrane (cellular component, GO:0097381)
- rho: located in, ISS

plasma membrane (cellular component, GO:0005886)
- rho: located in, ISS

11-cis retinal binding (molecular function, GO:0005502)
- rho: enables, ISS

G protein-coupled photoreceptor activity (molecular function, GO:0008020)
- rho: enables, ISS
